# proximal tubule morphogenesis

Organism: Rattus norvegicus
Source: Gene Ontology annotations
Aspect: biological process
Evidence codes: IDA direct assay; IMP mutant phenotype

The process in which the anatomical structures of a proximal tubule are generated and organized. The proximal tubule is a nephron tubule that connects Bowman's capsule to the descending thin limb of the loop of Henle. It has a brush border epithelial morphology.

Genes annotated directly (2):
- Commd5 (COMM domain containing 5): involved in, IDA PMID:24515317
- Ctns (cystinosin, lysosomal cystine transporter): involved in, IMP PMID:35695380

Identifier: GO:0072158
Parent terms: is a nephron tubule morphogenesis; part of proximal tubule development
